Actin cytoskeleton-regulatory complex
Homo sapiens, Harmonizome dataset COMPARTMENTS Text-mining Protein Localization Evidence Scores 2025

Link: http://amigo.geneontology.org/amigo/term/GO:1990964
Set type: cellular component
Association: protein-cellular component associations from automated text-mining of biomedical literature
Measurement: association by text-mining

Genes (400):
STMND1, NLRP2, ENAH, PFN1, VASP, ABI1, WASF3, CFL2, VPS72, PFN4, PFN3, WASL, CDC42, WAS, ESRP2, KLHL23, NCK1, CTTN, ARPC5, WASF2, HCLS1, GRXCR2, NCKAP1, RHOA, BAIAP2,
TMEM245, SEPSECS, ESRP1, LIMK2, LIMK1, WASF1, ACTL8, BRK1, CYFIP1, ARHGEF16, TMCC2, GPR176, FAM8A1, RHOC, NEXN, DIAPH1, UBN2, ROCK1, DIAPH3, WHRN, SSH1, MIIP, NCKAP1L, GSN, WDR1,
PXDN, MYH14, FSCN1, FMNL1, DBN1, AKT1, PPP1R9A, TPRN, TMCC1, EGF, EVL, PAFAH1B3, GLCE, PDLIM4, COMMD3, ABL2, WHAMM, SRF, CYFIP2, PKN1, SRC, ABI2, RHOB, MPRIP, TLN2,
NPHS2, PFN2, DTNB, CAP1, PIK3CA, ARHGDIA, MYH15, NAA25, VBP1, NOB1, PIK3CB, CORO1A, CDC42BPA, ACTR3, WDR59, PIK3CG, RASAL2, SVIL, GMPR, KIF13A, ACTR3B, STRBP, SCIN, ERBB2, RIPOR2,
RBM24, ABL1, TLN1, KAT6B, RPL15, ABI3, SNAP91, JMY, PDXP, OVGP1, SSH3, KALRN, CSRP2, VCL, MYO1E, MT1H, LCP2, FNBP1L, CRIP2, RBFOX2, TMOD1, CNN2, PRKG1, DTX3L, FMN2,
ACTN4, PPP1R9B, SKAP2, PDXK, NARS2, PCCB, WASHC1, ASXL2, ACTR3C, MAP4K4, CSRP1, RHOD, DEAF1, MAP3K4, TP53, ST3GAL5, MT1F, CAPZA1, UEVLD, RNF40, DOCK2, EPS8, WDR55, MYOF, MSN,
MYH9, CDK5, ARHGAP35, FYN, NARS1, SMURF1, LLGL1, KIRREL1, VAV2, NPHS1, HSPB2, MT1X, EGFR, NGEF, PPP1CB, GPSM1, GAPDH, ARHGAP1, MT1A, FLNB, TNIK, RNF6, RAPH1, SNX4, TADA3,
PTPRF, SRGAP2, TGFB1, CORO1C, ERBB3, PRKCD, ARPC2, SSH2, FLNA, TAOK1, VAV3, RHOV, MACF1, GAS6, PARP9, MYLIP, PTK2, ROCK2, KDM1B, MYO15A, HCK, DSTN, N4BP2L2, CRKL, TPMT,
CD2AP, SPTBN2, CAMK2B, SORD, UPRT, PLCB4, NRG1, MTOR, FZR1, CYSTM1, CAPZB, RNF180, PTEN, MTSS1, CNN1, SYNPO, RNF20, SEMA5A, LIMA1, TJP1, CDH2, HSPB1, RNASEL, SHC1, CDKN1C,
ABRACL, SYNDIG1L, RAB11A, HSPB3, VAV1, NME1, RABIF, NOP58, ARF6, CS, ARPC3, MYO1B, LOC102724428, PDE3A, ZYX, PARVA, ARHGEF12, CSF1, ARHGEF10L, CTNNB1, EZR, GAPT, DGKA, RDX, CTNND1,
MAPRE1, FN1, AXL, ARPC1A, CDPF1, PTK2B, WSB2, HDAC1, PI3, AGR2, SLC25A2, ZEB1, CITED2, CDK2, ARPIN-AP3S2, SHANK2, E2F2, CNN3, SNX2, ITGB6, TUBB, ARHGEF2, SNF8, COL8A1, GCNT4,
TMSB4X, TESK2, FLNC, CDK4, CD44, ATAT1, LAMA5, DEK, CREBBP, LIMS1, ZAP70, HSPD1, MRTFA, MAPK3, HSPA8, CRYBG3, DLGAP1, HSBP1, SEC62, KLHL17, COX10, SNAI2, TUBA4B, P2RY6, TRABD2A,
ACTN1, PLPPR1, AMPH, TM9SF3, RAB5A, SLC37A2, GRB2, DBNL, KAT2B, CLSTN1, CXCR4, COX17, CAPZA2, VANGL2, CSRP3, TMPRSS4, PDLIM2, ARHGAP5, ENO1, EPHA4, NEDD4, TELO2, PFKL, RAP2A, ARHGAP19,
EPB41L1, TGFBR1, CDH17, COL4A5, SEMA6A, AURKA, FAM107B, BTRC, H1-2, SEC63, FBN1, COL6A2, HNRNPH1, INF2, NPTX1, VPS11, NHLRC1, ARAF, RNF10, ATXN1, WIPF1, SETD4, OAS1, SLC2A4RG, NCOA3,
ITGA5, KREMEN1, PARK7, PAK4, RAX2, APOBR, DRGX, RAB35, ANXA4, CCL21, RHD, RCSD1, SOS1, SYK, GID8, ATOX1, FBF1, FKBP4, CCNA2, AFDN, CDKN1B, NOM1, MAMSTR, PRDX1, ARHGAP39,
MMP14, MTSS2, NCK2, PDK2, ALDH1A1, ACSL3, EPHX2, NELFE, TMOD4, FGF13, PAK1IP1, NOP16, CETN2, GRID1, BAIAP2L2, HAPLN3, COL4A3, IFNW1, CXCL12, FRS3, HSP90AA1, SLC29A1, MAP2K1, KAT2A, SPTLC3
